Phenotype: Pelvic girdle muscle weakness
Species: Homo sapiens
Database: Human Phenotype Ontology gene annotations
Description: Weakness of the muscles of the pelvic girdle (also known as the hip girdle), that is, lack of strength of the muscles around the pelvis.
Identifier: HP:0003749
Synonyms: Hip girdle muscle weakness; Hip girdle weakness; Hip-girdle muscle weakness; Pelvic girdle weakness
Parent terms: is a Limb-girdle muscle weakness
Child terms with annotated genes: Hip flexor weakness (4)

Genes with this phenotype in their diseases (35):
- ACTA1 (actin alpha 1, skeletal muscle): Congenital fiber-type disproportion myopathy (ORPHA:2020, occasional)
- ANO5 (anoctamin 5): autosomal recessive limb-girdle muscular dystrophy type 2L (OMIM:611307, 12/12)
- COL6A3 (collagen type VI alpha 3 chain): Ullrich congenital muscular dystrophy 1C (OMIM:620728, 5/5)
- DGUOK (deoxyguanosine kinase): Adult-onset multiple mitochondrial DNA deletion syndrome due to DGUOK deficiency (ORPHA:329314, occasional)
- DNA2 (DNA replication helicase/nuclease 2): mitochondrial DNA deletion syndrome with progressive myopathy (OMIM:615156, 3/4)
- DNAJB6 (DnaJ heat shock protein family (Hsp40) member B6): autosomal dominant limb-girdle muscular dystrophy type 1D (DNAJB6) (OMIM:603511)
- DPM3 (dolichyl-phosphate mannosyltransferase subunit 3, regulatory): DPM3-CDG (ORPHA:263494, frequent)
- DYSF (dysferlin): Miyoshi myopathy (ORPHA:45448, frequent)
- FKRP (fukutin related protein): FKRP-related limb-girdle muscular dystrophy R9 (ORPHA:34515, frequent); autosomal recessive limb-girdle muscular dystrophy type 2I (OMIM:607155)
- GYG1 (glycogenin 1): polyglucosan body myopathy type 2 (OMIM:616199, 6/7)
- HACD1 (3-hydroxyacyl-CoA dehydratase 1): Congenital fiber-type disproportion myopathy (ORPHA:2020, occasional)
- HNRNPDL (heterogeneous nuclear ribonucleoprotein D like): autosomal dominant limb-girdle muscular dystrophy type 1G (OMIM:609115)
- ITGA7 (integrin subunit alpha 7): Congenital fiber-type disproportion myopathy (ORPHA:2020, occasional)
- MAP3K20 (mitogen-activated protein kinase kinase kinase 20): Congenital fiber-type disproportion myopathy (ORPHA:2020, occasional)
- MT-TE (mitochondrially encoded tRNA glutamic acid): Myopathy and diabetes mellitus (ORPHA:2596, occasional)
- MYH7 (myosin heavy chain 7): myopathy, myosin storage, autosomal dominant (OMIM:608358, 1/4)
- MYL2 (myosin light chain 2): Congenital fiber-type disproportion myopathy (ORPHA:2020, occasional)
- MYOT (myotilin): Distal myotilinopathy (ORPHA:98911, very frequent)
- PHKA1 (phosphorylase kinase regulatory subunit alpha 1): glycogen storage disease IXd (OMIM:300559, 1/1)
- PHKB (phosphorylase kinase regulatory subunit beta): Glycogen storage disease due to liver and muscle phosphorylase kinase deficiency (ORPHA:79240, occasional)
- PLEC (plectin): Plectin-related limb-girdle muscular dystrophy R17 (ORPHA:254361, frequent)
- PNPLA2 (patatin like domain 2, triacylglycerol lipase): Neutral lipid storage disease with myopathy (ORPHA:98908, frequent)
- RYR1 (ryanodine receptor 1): Central core disease (ORPHA:597, frequent)
- SELENON (selenoprotein N): Congenital fiber-type disproportion myopathy (ORPHA:2020, occasional)
- SGCB (sarcoglycan beta): Beta-sarcoglycan-related limb-girdle muscular dystrophy R4 (ORPHA:119, frequent)
- SMCHD1 (structural maintenance of chromosomes flexible hinge domain containing 1): facioscapulohumeral muscular dystrophy 2 (OMIM:158901, 3/33)
- SMN1 (survival of motor neuron 1, telomeric): spinal muscular atrophy, type III (OMIM:253400, 2/2)
- SMN2 (survival of motor neuron 2, centromeric): spinal muscular atrophy, type III (OMIM:253400, 2/2)
- TNNT1 (troponin T1, slow skeletal type): nemaline myopathy 5C, autosomal dominant (OMIM:620389, 1/9)
- TNPO3 (transportin 3): autosomal dominant limb-girdle muscular dystrophy type 1F (OMIM:608423, 32/32)
- TPM2 (tropomyosin 2): Congenital fiber-type disproportion myopathy (ORPHA:2020, occasional)
- TPM3 (tropomyosin 3): Congenital fiber-type disproportion myopathy (ORPHA:2020, occasional)
- TRIM32 (tripartite motif containing 32): autosomal recessive limb-girdle muscular dystrophy type 2H (OMIM:254110)
- TTN (titin): myopathy, myofibrillar, 9, with early respiratory failure (OMIM:603689)
- VCP (valosin containing protein): inclusion body myopathy with Paget disease of bone and frontotemporal dementia type 1 (OMIM:167320, 4/4)

Further genes annotated to more specific terms (3):
BAG3, FLNC, GNE
